# Hypergammaglobulinemia

Organism: Danio rerio
Source: Alliance of Genome Resources disease annotations
Evidence codes: IEA electronic annotation

An excess of GAMMA-GLOBULINS in the serum due to chronic infections or PARAPROTEINEMIAS.

Associated genes (2):
- aicda (activation induced cytidine deaminase): implicated via orthology, IEA based on AICDA (Hsa)
- cd40 (CD40 molecule, TNF receptor superfamily member 5): implicated via orthology, IEA based on CD40 (Hsa)

Further genes annotated to more specific terms (14):
- cd28 (CD28 molecule)
- il1fma (interleukin-1 family member A)
- mvk (mevalonate kinase)
- tnfb (tumor necrosis factor b (TNF superfamily, member 2))
- ungb (uracil DNA glycosylase b)
- crp4 (C-reactive protein 4)
- crp7 (C-reactive protein 7)
- myd88 (MYD88 innate immune signal transduction adaptor)
- unga (uracil DNA glycosylase a)
- tnfa (tumor necrosis factor a (TNF superfamily, member 2))
- crp3 (C-reactive protein 3)
- crp5 (c-reactive protein, pentraxin-related 5)
- crp6 (C-reactive protein 6)
- apcs (amyloid P component, serum)

Identifier: DOID:9005358
Synonyms: Hypergammaglobulinemia; Hypergammaglobulinemias; Hyperimmunoglobulinemia; Hyperimmunoglobulinemias
Parent terms: is a blood protein disease; is a Signs and Symptoms; is a Immunoproliferative Disorders
Child terms with annotated genes: mevalonic aciduria (9); immunodeficiency with hyper-IgM type 2 (1); immunodeficiency with hyper IgM type 5 (2); monoclonal gammopathy of uncertain significance (3)
